Set: NOP58
Organism: Saccharomyces cerevisiae
Source: YeastEnrichr library PPI Hubs BioGRID 2018
Set type: interaction partners of the named gene

Genes (194):
VID30, NOP6, TOM1, PRP4, URB2, SAS10, NOP4, RDN25-2, RVB2, RPL20B, UTP15, DSN1, RPS4B, MLP2, PEX30, EBS1, RPC40, RPL4B, HCA4, RDN25-1, KRR1, ROK1, URB1, SMT3, GIS2,
GAR1, SPT15, UTP21, RPS9B, RRP9, UTP6, REX4, UTP13, KAP95, DHH1, SNU13, RSA1, FAF1, NSA1, UTP9, RPS17A, NAF1, ESF1, RPL1B, RPS4A, UTP20, RPS17B, ENP1, FAS2, SNR4,
RVB1, RPL30, KRI1, UTP10, NOP58, RPS13, LSM12, BUL2, RPA49, PUF6, RPA190, SGF29, SNR128, HIT1, XRN1, ERB1, UTP7, NAN1, VAM6, NOP7, PDP3, EBP2, TIF6, LRP1, ARO9,
BRE5, TGS1, RPF1, NOP12, BUD21, RPA34, DIP2, SPB4, NOC2, RCL1, BMS1, RPL5, RPL1A, CBF5, SOF1, RPS22B, FCF1, SUS1, RAD4, GLK1, PSH1, MRT4, LCP5, FCF2, MAK21,
NPL3, SRO9, AIM4, YRA1, SNR17B, NOP2, RRP15, NOP53, DBP6, NSA2, CBC2, PWP2, TAF6, MPP10, TAF12, NOP9, UTP4, ECM16, UTP22, RPL3, NOC3, RPA135, UTP18, RRP5, NSR1,
RRP12, SUP35, SPB1, OAF1, NOC4, UBP10, RPN10, PXR1, YTM1, RPF2, SAN1, NOP8, UTP8, TAH1, NOP56, UTP30, DED1, PRP43, PWP1, BUD22, UTP23, DBP9, ORC1, MMS22, PNO1,
SRP1, CSE4, PAB1, RTC1, UTP14, PIH1, KRE33, ARB1, SNR19, GCN5, SAM50, UBP3, BRX1, RPS8B, URN1, RLP7, SNR45, IMP4, ESF2, LOC1, NOG1, SPT7, UTP11, RPS7A, ENP2,
EFG1, EMG1, NOP14, HAS1, RPS8A, PHO4, SBP1, IMP3, UTP5, RPS28B, SSB1, SRP40, NOP1, NOP15, UGP1, BFR2, NOP13, CIC1, DBP3
